# nickel cation binding

Organism: Pseudomonas aeruginosa PAO1
Source: Gene Ontology annotations
Aspect: molecular function
Evidence codes: IEA electronic annotation

Binding to a nickel (Ni) cation.

Genes annotated directly: enables, IEA (7):
ureF, ureE, PA1684, ureA, ureG, ureC, ureD

Identifier: GO:0016151
Synonyms: Ni binding; nickel binding
Parent terms: is a transition metal ion binding
